Relations of Homo sapiens ATP1A1 in MSigDB transcription factor motif sets, through Pathway Commons

ATP1A1 has its expression controlled by EBF2; ELF2; MAZ.